Disease: Glycogen Storage Disease Type VI
Species: Homo sapiens
Database: DisGeNET, all sources
UMLS: C0017925
Class: Disease or Syndrome

Score 0.3 or more (1):
PYGL

Score below 0.1, mostly text-mined (14):
- BRCA1 (BRCA1 DNA repair associated)
- BRAF (B-Raf proto-oncogene, serine/threonine kinase)
- CD38 (CD38 molecule)
- CDKN2A (cyclin dependent kinase inhibitor 2A)
- ENO2 (enolase 2)
- EVPL (envoplakin)
- GCG (glucagon)
- JAK2 (Janus kinase 2)
- MYCN (MYCN proto-oncogene, bHLH transcription factor)
- PTH (parathyroid hormone)
- TAC1 (tachykinin precursor 1)
- VWF (von Willebrand factor)
- MMACHC (metabolism of cobalamin associated C)
- TET2 (tet methylcytosine dioxygenase 2)
